Prostate
Homo sapiens, Enrichr library Human Gene Atlas

Set type: genes expressed above or below average in a tissue or tissue sample
Resource: http://biogps.org/downloads/

Genes (248):
COG3 ALDH1A3 SYT17 NFIB CFDP1 FAM174B UBQLN4 POGZ GOSR1 HEBP2 DAP RAB4A MLPH FEV GLB1L2 STAP2 NXN CYP4F8 ZFHX3 VPS37C ADIRF PEX14 PDE9A CAB39L CRK
SLC39A7 PRKD1 GMPR TMBIM4 IGF1R PSCA STEAP1 NKX3-1 TACSTD2 ROR1 PEX11A HOXB13 CLDN3 CROT VEGFA RPL13 CGNL1 NPDC1 CALD1 H2BC5 HERPUD1 PDLIM5 TIRAP MAGED2 PLPP1
CD177 ELAPOR1 ZDHHC8BP SLC35E1 SMTN FOXA1 USP40 KDM4B SLC15A2 GREB1 H2BC8 SOCS2 NEDD4L GLMP CORO1B PACSIN2 SERINC5 NEFH TMEM134 IDH1 TRPM8 THADA RET PODNL1 ABHD2
ZNF652 SLC35E3 GNA11 KLK2 ERGIC1 LOC646808 PTPRF SSPN UPK3A NBL1 CADM4 PRKCI NBEAL2 GUSBP3 ARHGAP6 RCAN3 RNF121 TGM4 CDK19 ZNF721 EFNB2 PART1 CANT1 SMCO4 SLC2A10
LAMP2 ATP2C1 RAD1 KIAA0319L DMXL1 MGC12485 GPD1L DLG5 RHPN1-AS1 AP1B1 H2BC10 HFE ZNF587 CAPZB GOLGA4 AKT1 PMEPA1 SDHB FLNA SLC16A5 DBT GTF3C1 PRUNE2 SPDEF EPHB3
TMEM141 STEAP2 CREB3L4 POM121L12 AMD1 NCAPD3 LRRFIP1 GUCY1A1 EFNA4 CYB561 SLC22A3 UPF1 FOLH1 PEX7 NANS RDH11 SMS PHLDB3 KLK11 HMG20B CWH43 RPS19BP1 PAK1IP1 SORD KLK3
LMAN1L NUMA1 HES1 EIF4G1 HSPB1 NDRG1 RLN1 IL6ST CRISPLD1 SGSM2 AZGP1 GSTT1 PYGB SLC44A4 RHBDF1 ALOX15B WNT5B LARP4B DPM3 SLC45A3 RAB3B MSMB UPK1A TRPM4 ID1
SCUBE2 DDRGK1 KTN1 MESP1 MRPL57 GGPS1 DPP4 RABEP2 RIPK4 NAALADL2 SLC39A6 INHBB SSH3 HOMER2 BACE2 LOC100272216 ACP3 TFF1 SEMG1 TMEM222 ABHD11 KLF3-AS1 CERS4 SHROOM1 ZFTRAF1
JAG2 SSR3 ADGRA2 COG7 LOC352909 MPPED2 LRRC23 MSRB2 DHRS7 EDNRA MYLK SIDT2 SNTB2 ABCC4 SCARB2 ZFYVE19 SEMG2 PDXDC1 UNC45A XBP1 ZBTB20 PGM5 DEGS1 MAST4 ARRDC1
CRISPLD2 TRIM45 TMPRSS2 FHIP2B MON1B CREB3 MIF MYH11 TP53TG1 PPDPF NOTCH2NLA CIB1 ZNF432 SEC16A H2BC9 ARFGAP3 SOX9 FOLH1B NPY PIGH TMEM79 VWA1 ARG2
